Organism: Macaca mulatta
Source: Gene Ontology annotations
Aspect: biological process
Evidence codes: IEA electronic annotation

Genes annotated directly (1):
- EPHB2 (EPH receptor B2): involved in, IEA

GO term: negative regulation of glutamate receptor signaling pathway
Any process that stops, prevents or reduces the frequency, rate or extent of glutamate receptor signaling pathway.
Identifier: GO:1900450
Synonyms: down regulation of glutamate receptor signaling pathway; down regulation of glutamate signaling pathway; down regulation of glutamate signalling pathway; down-regulation of glutamate receptor signaling pathway; down-regulation of glutamate signaling pathway; down-regulation of glutamate signalling pathway
Parent terms: is a negative regulation of signal transduction; is a regulation of glutamate receptor signaling pathway
Regulates: negatively regulates glutamate receptor signaling pathway
